Set: mitochondrial electron transport, ubiquinol to cytochrome c (GO:0006122)
Species: Caenorhabditis elegans
Database: WormEnrichr library Coexpression Predicted GO Biological Process 2018
Set type: genes predicted for the term from their co-expression with genes already linked to it

Genes (172):
isp-1, mrps-6, cyc-1, dlc-2, C34C12.8, C14B9.10, mrpl-39, F13D11.3, got-1.2, Y116A8C.30, vha-17, pfn-2, ndua-7, rps-5, slc-36.2, pfn-3, vha-1, tin-10, Y39B6A.34, ech-7, gsto-1, rps-19, nduf-7, cox-5B, asb-2,
R07E3.1, spl-1, spp-3, mlc-1, mtss-1, act-5, atp-3, ubq-2, haao-1, bckd-1A, B0250.5, rps-14, nhx-2, C43E11.9, rpl-34, dpm-1, rps-15, asg-1, aqp-1, timm-17B.1, rps-7, mrpl-47, vha-14, tpi-1, cox-5A,
mrpl-16, tin-13, mlc-2, pfd-1, nduf-6, ech-5, rpl-26, har-1, rps-16, tin-9.1, rpl-22, rps-27, F58F12.1, rpl-13A, T27E9.2, let-754, daf-31, sdhd-1, mrpl-11, rpl-14, unc-27, csq-1, zip-3, ndab-2, aat-6,
haf-9, rps-23, alp-1, atp-5, mrpl-41, lon-3, tomm-7, F09E5.3, sec-61.G, asg-2, serp-1.2, cuc-1, lon-1, ucr-1, rpl-29, rpl-35, etfa-1, romo-1, rpl-23A.1, cex-2, oatr-1, daf-22, Y82E9BR.3, F37F2.2, F32H5.1,
ddp-1, sod-2, rpl-15, slc-25A10, lon-8, rpl-36, rpl-24, elo-2, pyp-1, rpl-17, mrps-18B, bckd-1B, mev-1, zipt-13, T02H6.11, nduv-2, swt-7, cox-7C, vha-16, fkb-2, rps-9, hrg-4, cyn-3, nduf-9, ZK512.4,
cyc-2.1, gta-1, ndus-8, rpl-6, tni-3, hpo-8, cri-3, W04C9.2, cpz-2, R102.4, rps-27A, sec-61.B, mrpl-55, vha-4, timm-23, C45E5.1, ndab-1, rsl-24D1, grd-5, pgk-1, rps-8, wah-1, Y32F6A.4, cox-4, ndub-3,
cpr-5, aqp-7, mrps-11, mrps-12, rps-10, tomm-20, haf-4, cox-6A, phb-1, mppa-1, gas-1, F56B3.11, nspg-6, strt-10, cpr-8, Y22D7AL.10, F40A3.3, rpl-31, rpl-11.2, skr-3, mai-2, tufm-1
